GO term: cellular response to estradiol stimulus
Species: Macaca mulatta
Database: Gene Ontology annotations
Description: Any process that results in a change in state or activity of a cell (in terms of movement, secretion, enzyme production, gene expression, etc.) as a result of stimulus by estradiol, a C18 steroid hormone hydroxylated at C3 and C17 that acts as a potent estrogen.
Identifier: GO:0071392
Synonyms: cellular response to E2 stimulus
Parent terms: is a response to estradiol; is a cellular response to lipid; is a cellular response to oxygen-containing compound
Aspect: biological process
Evidence codes: IBA biological aspect of ancestor; IDA direct assay; IEA electronic annotation; ISS sequence or structural similarity

Genes annotated directly (6):
- EGFR (epidermal growth factor receptor): involved in, IEA; ISS
- ESR1 (estrogen receptor 1): involved in, IEA; ISS
- GPER1 (G protein-coupled estrogen receptor 1): involved in, IDA PMID:19131510; IBA; IEA; ISS
- NRIP1 (nuclear receptor interacting protein 1): involved in, IBA; IEA
- SSTR1 (somatostatin receptor 1): involved in, IBA
- SSTR2 (somatostatin receptor 2): involved in, IBA

Genes annotated directly: involved in, IEA (15):
- CCDC62 (coiled-coil domain containing 62)
- CRHBP (corticotropin releasing hormone binding protein)
- ESR2 (estrogen receptor 2)
- H2AZ1 (H2A.Z variant histone 1)
- KAT5 (lysine acetyltransferase 5)
- LCOR (ligand dependent nuclear receptor corepressor)
- MIMS2 (mitochondrial inner membrane scaffold 2)
- MYOD1 (myogenic differentiation 1)
- MYOG (myogenin)
- NCOA3 (nuclear receptor coactivator 3)
- POU4F1 (POU class 4 homeobox 1)
- RAMP3 (receptor activity modifying protein 3)
- RUVBL2 (RuvB like AAA ATPase 2)
- SFRP1 (secreted frizzled related protein 1)
- ZNF703 (zinc finger protein 703)
